positive regulation of muscle contraction
Bos taurus, Gene Ontology annotations

Any process that activates or increases the frequency, rate or extent of muscle contraction.

Identifier: GO:0045933
Synonyms: up regulation of muscle contraction; up-regulation of muscle contraction; upregulation of muscle contraction
Parent terms: is a regulation of muscle contraction; is a positive regulation of multicellular organismal process
Regulates: positively regulates muscle contraction
Child terms with annotated genes: positive regulation of smooth muscle contraction (13); positive regulation of striated muscle contraction (3)
Aspect: biological process
Evidence codes: NAS non-traceable author statement

Genes annotated directly (2):
- CACNA1C (calcium voltage-gated channel subunit alpha1 C): involved in, NAS PMID:34072954
- CACNB2 (calcium voltage-gated channel auxiliary subunit beta 2): involved in, NAS PMID:34072954

Complexes and other annotated entities (1):
- Cav1.2 voltage-gated calcium channel complex, CACNA2D1-CACNB2 variant: involved in, NAS PMID:34072954

Further genes annotated to more specific terms (16):
- ACTN3 (actinin alpha 3)
- ADRA1A (adrenoceptor alpha 1A)
- CHRM3 (cholinergic receptor muscarinic 3)
- EDN1 (endothelin 1)
- EDN2 (endothelin 2)
- F2R (coagulation factor II thrombin receptor)
- GPER1 (G protein-coupled estrogen receptor 1)
- KCNQ1 (potassium voltage-gated channel subfamily Q member 1)
- MYLK (myosin light chain kinase)
- MYOCD (myocardin)
- NPPA (natriuretic peptide A)
- OXT (oxytocin/neurophysin I prepropeptide)
- OXTR (oxytocin receptor)
- PROK2 (prokineticin 2)
- SPX (spexin hormone)
- SRF (serum response factor)
